Transcription factor: PTPRA (protein tyrosine phosphatase receptor type A)
Species: Homo sapiens
Database: TFLink, small- and large-scale evidence

Targets (105):
- FNDC5 (fibronectin type III domain containing 5)
- UBAP2L (ubiquitin associated protein 2 like)
- MICB (MHC class I polypeptide-related sequence B)
- RAD1 (RAD1 checkpoint DNA exonuclease)
- FAM161A (FAM161 centrosomal protein A)
- RPS29 (ribosomal protein S29)
- HIP1R (huntingtin interacting protein 1 related)
- C15orf61 (chromosome 15 open reading frame 61)
- NPR2 (natriuretic peptide receptor 2)
- ATP6V0A1 (ATPase H+ transporting V0 subunit a1)
- LTAP1 (lipid transport auxiliary protein 1)
- PHF6 (PHD finger protein 6)
- TMED9 (transmembrane p24 trafficking protein 9)
- CCDC159 (coiled-coil domain containing 159)
- GLRA1 (glycine receptor alpha 1)
- MEN1 (menin 1)
- PGK1 (phosphoglycerate kinase 1)
- ARMCX5 (armadillo repeat containing X-linked 5)
- COX6B1 (cytochrome c oxidase subunit 6B1)
- FLAD1 (flavin adenine dinucleotide synthetase 1)
- SESN2 (sestrin 2)
- NUP85 (nucleoporin 85)
- CDC123 (cell division cycle 123)
- HTR5A (5-hydroxytryptamine receptor 5A)
- SYNGAP1 (synaptic Ras GTPase activating protein 1)
- BRIX1 (biogenesis of ribosomes BRX1)
- KRT36 (keratin 36)
- MICAL3 (microtubule associated monooxygenase, calponin and LIM domain containing 3)
- XRN2 (5'-3' exoribonuclease 2)
- CIRBP (cold inducible RNA binding protein)
- ZFP2 (ZFP2 zinc finger protein)
- ITGB1BP1 (integrin subunit beta 1 binding protein 1)
- KCNG3 (potassium voltage-gated channel modifier subfamily G member 3)
- GNAS (GNAS complex locus)
- ATXN7L2 (ataxin 7 like 2)
- SLC33A2 (solute carrier family 33 member 2)
- KLHL9 (kelch like family member 9)
- CD160 (CD160 molecule)
- CYP4F2 (cytochrome P450 family 4 subfamily F member 2)
- PPP1R8 (protein phosphatase 1 regulatory subunit 8)
- MGST3 (microsomal glutathione S-transferase 3)
- RABGGTB (Rab geranylgeranyltransferase subunit beta)
- ZFX (zinc finger protein X-linked)
- BCL2L13 (BCL2 like 13)
- PRKCH (protein kinase C eta)
- INKA2 (inka box actin regulator 2)
- RPS6 (ribosomal protein S6)
- MRPS10 (mitochondrial ribosomal protein S10)
- AMPD3 (adenosine monophosphate deaminase 3)
- GSPT1 (G1 to S phase transition 1)
- APPBP2 (amyloid beta precursor protein binding protein 2)
- TTC9B (tetratricopeptide repeat domain 9B)
- MTR (5-methyltetrahydrofolate-homocysteine methyltransferase)
- PYGO2 (pygopus family PHD finger 2)
- DR1 (down-regulator of transcription 1)
- CWF19L1 (CWF19 like cell cycle control factor 1)
- LTV1 (LTV1 ribosome biogenesis factor)
- CCDC28B (coiled-coil domain containing 28B)
- OLFM1 (olfactomedin 1)
- EMSY (EMSY transcriptional repressor, BRCA2 interacting)
- LRRC27 (leucine rich repeat containing 27)
- KREMEN1 (kringle containing transmembrane protein 1)
- MRPL3 (mitochondrial ribosomal protein L3)
- GATA1 (GATA binding protein 1)
- ZNF764 (zinc finger protein 764)
- TMEM117 (transmembrane protein 117)
- CPLX2 (complexin 2)
- IER5 (immediate early response 5)
- RNFT2 (ring finger protein, transmembrane 2)
- TXN2 (thioredoxin 2)
- SYN3 (synapsin III)
- PRCC (proline rich mitotic checkpoint control factor)
- RPS14 (ribosomal protein S14)
- MDC1 (mediator of DNA damage checkpoint 1)
- CCDC107 (coiled-coil domain containing 107)
- MAPK8IP2 (mitogen-activated protein kinase 8 interacting protein 2)
- GDPD5 (glycerophosphodiester phosphodiesterase domain containing 5)
- PSMB4 (proteasome 20S subunit beta 4)
- VPS37B (VPS37B subunit of ESCRT-I)
- AGBL5 (AGBL carboxypeptidase 5)
- NUP205 (nucleoporin 205)
- MTA3 (metastasis associated 1 family member 3)
- ATP6V1E1 (ATPase H+ transporting V1 subunit E1)
- HDGF (heparin binding growth factor)
- AP3M1 (adaptor related protein complex 3 subunit mu 1)
- PNPLA6 (patatin like domain 6, lysophospholipase)
- MSMP (microseminoprotein, prostate associated)
- BARHL1 (BarH like homeobox 1)
- YTHDF2 (YTH N6-methyladenosine RNA binding protein F2)
- ZNF75A (zinc finger protein 75A)
- DDX3X (DEAD-box helicase 3 X-linked)
- PAPPA2 (pappalysin 2)
- NHLH1 (nescient helix-loop-helix 1)
- SCRT1 (scratch family transcriptional repressor 1)
- C17orf113 (chromosome 17 open reading frame 113)
- RAB3GAP2 (RAB3 GTPase activating non-catalytic protein subunit 2)
- MRPL1 (mitochondrial ribosomal protein L1)
- TTLL5 (tubulin tyrosine ligase like 5)
- GCFC2 (GC-rich sequence DNA-binding factor 2)
- IL10RA (interleukin 10 receptor subunit alpha)
- SPRING
- ADGRB3 (adhesion G protein-coupled receptor B3)
- PREX1 (phosphatidylinositol-3,4,5-trisphosphate dependent Rac exchange factor 1)
- ZNF397 (zinc finger protein 397)
- DROSHA (drosha ribonuclease III)
